# programmed cell death in response to reactive oxygen species

Organism: Sus scrofa
Source: Gene Ontology annotations
Aspect: biological process
Evidence codes: IEA electronic annotation

Cell death resulting from activation of endogenous cellular processes and occurring as a result of a reactive oxygen species stimulus. Reactive oxygen species include singlet oxygen, superoxide, and oxygen free radicals.

Genes annotated directly (1):
- PJVK (pejvakin): involved in, IEA

Further genes annotated to more specific terms (1):
PDCD10

Identifier: GO:0097468
Synonyms: PCD in response to reactive oxygen species; reactive oxygen species-mediated PCD; reactive oxygen species-mediated programmed cell death
Parent terms: is a programmed cell death; part of cellular response to reactive oxygen species
Child terms with annotated genes: hydrogen peroxide-mediated programmed cell death (1)
